Organism: Rattus norvegicus
Source: Gene Ontology annotations
Aspect: biological process
Further genes annotated only to more specific terms: 317
Evidence codes: ISO sequence orthology

Genes annotated directly (2):
- Nodal (nodal growth differentiation factor): acts upstream of or within, ISO
- Frzb (frizzled-related protein): acts upstream of or within, ISO

GO term: negative regulation of cell development
Any process that decreases the rate, frequency or extent of the progression of the cell over time, from its formation to the mature structure. Cell development does not include the steps involved in committing a cell to a specific fate.
Identifier: GO:0010721
Parent terms: is a negative regulation of cell differentiation; is a regulation of cell development
Regulates: negatively regulates cell development
Child terms with annotated genes: negative regulation of cell morphogenesis (1); negative regulation of neurogenesis (164); negative regulation of oocyte development (2); negative regulation of sarcomere organization (3); negative regulation of chondrocyte development (3); negative regulation of establishment of blood-brain barrier (2); negative regulation of endothelial cell development (3); negative regulation of cell maturation (17); negative regulation of hemopoiesis (129); negative regulation of establishment of Sertoli cell barrier (1); negative regulation of type B pancreatic cell development (1)
